Organism: Homo sapiens
Source: DisGeNET, all sources
Class: Neoplastic Process

Score below 0.1, mostly text-mined (18):
ALB GPC3 HK2 IL1B KCNA5 KIF2A KIR2DL2 KLK2 STAT3 TP53 ABCB6 HOOK2 AKR1B10 IFNL3 MIR23B MIR301A MIR331 MICA

Disease: Hepatitis C Virus-Related Hepatocellular Carcinoma
UMLS: C1333978
